# MYO1D

Organism: Homo sapiens
Source: miEAA, miRTarBase mature

microRNAs (38):
hsa-miR-106a-5p, hsa-miR-20b-5p, hsa-miR-302e, hsa-miR-2355-3p, hsa-miR-193b-3p, hsa-miR-302d-3p, hsa-miR-520a-3p, hsa-miR-548t-5p, hsa-miR-106b-5p, hsa-miR-320a-3p, hsa-miR-520b-3p, hsa-miR-520e-3p, hsa-miR-520d-3p, hsa-miR-519d-3p, hsa-miR-31-5p, hsa-miR-1914-5p, hsa-miR-499a-3p, hsa-miR-373-3p, hsa-miR-520f-3p, hsa-miR-676-3p, hsa-miR-302c-3p, hsa-miR-636, hsa-miR-499b-3p, hsa-miR-17-5p, hsa-miR-92a-3p,
hsa-miR-32-5p, hsa-miR-372-3p, hsa-miR-302b-3p, hsa-miR-520c-3p, hsa-miR-526b-3p, hsa-miR-302a-3p, hsa-miR-218-5p, hsa-miR-92b-3p, hsa-miR-93-5p, hsa-miR-548az-5p, hsa-miR-155-5p, hsa-miR-20a-5p, hsa-miR-615-3p
